# Fraser syndrome

Organism: Homo sapiens
Source: GenCC gene-disease validity submissions

Genes (3):
- FRAS1 (Fraser extracellular matrix complex subunit 1): definitive (autosomal recessive, ClinGen) PMID:12766769 PMID:16894541; supportive (autosomal recessive, Orphanet) PMID:23473829
- FREM2 (FRAS1 related extracellular matrix 2): supportive (autosomal recessive, Orphanet) PMID:18671281
- GRIP1 (glutamate receptor interacting protein 1): supportive (autosomal recessive, Orphanet) PMID:22510445

Identifier: MONDO:0009046
